GO term: dihydrolipoyllysine-residue succinyltransferase activity
Species: Macaca mulatta
Database: Gene Ontology annotations
Description: Catalysis of the reaction: N(6)-[(R)-dihydrolipoyl]-L-lysyl-[2-oxoglutarate dehydrogenase complex component E2] + succinyl-CoA = N(6)-[(R)-S(8)-succinyldihydrolipoyl]-L-lysyl-[2-oxoglutarate dehydrogenase complex component E2] + CoA.
Identifier: GO:0004149
Synonyms: dihydrolipoamide S-succinyltransferase activity
Parent terms: is a S-succinyltransferase activity; is a catalytic activity, acting on a protein
Aspect: molecular function
Evidence codes: IBA biological aspect of ancestor; IEA electronic annotation

Genes annotated directly (1):
- DLST (dihydrolipoamide S-succinyltransferase): enables, IEA; IBA
